Organism: Homo sapiens
Source: Alliance of Genome Resources disease annotations
Evidence codes: IAGP association of genotype and phenotype

Associated genes (1):
- TP53RK (TP53 regulating kinase): implicated, IAGP

Disease: Galloway-Mowat syndrome 4
A Galloway-Mowat syndrome that has material basis in homozygous or compound heterozygous mutation in the TP53RK gene on chromosome 20q13.
Identifier: DOID:0080246
Synonyms: GAMOS4; TP53RK-RELATED CONDITION
Parent terms: is a autosomal recessive disease; is a Galloway-Mowat syndrome
